Set: chromosome alignment variant WBPhenotype:0001584
Species: Caenorhabditis elegans
Database: WormEnrichr library RNAi Phenotypes WormBase 2018
Set type: genes associated with a phenotype

Genes (12):
- air-2 (Aurora/IPL1-related protein kinase 2)
- cdc-48.3 (ATPase family protein 2 homolog)
- rack-1 (Small ribosomal subunit protein RACK1)
- bir-1 (Chromosomal passenger complex protein bir-1)
- paa-1 (putative serine/threonine-protein phosphatase PP2A regulatory subunit)
- air-1 (Aurora kinase)
- ekl-1 (Tudor domain-containing protein)
- knl-1 (Outer kinetochore KNL1 complex subunit knl-1)
- drh-3 (Helicase ATP-binding domain-containing protein)
- csr-1 (Piwi domain-containing protein)
- let-92 (Serine/threonine-protein phosphatase 2A catalytic subunit)
- ego-1 (RNA-directed RNA polymerase)
